Kinase: LYN (LYN proto-oncogene, Src family tyrosine kinase)
Species: Homo sapiens
Database: KEA3, PTMsigDB library
Content: substrates from PTMsigDB

Substrates (33):
MCM7, SLAMF1, SLC4A1, LY96, LAT2, FCGR2B, WAS, FCGR2A, FCGR2C, AKAP8, CASP8, CSF2RB, PTGS2, IKBKB, BTK, PEAK1, PPP1R8, ABL1, CDKN1B, CD19, TRIM28, PTPN6, HCLS1, CBL, GCSAM,
PTEN, BCR, YY1, CDK4, DAPP1, IRF5, RGS16, NMT1
